Transcription factor: ARNT2 (aryl hydrocarbon receptor nuclear translocator 2)
Species: Homo sapiens
Database: ChEA3 tissue library, other lower GI
Content: genes co-expressed with the factor in samples of this tissue

Co-expressed genes (300):
RBFOX2, MXRA5, FARP1, TNFRSF19, PAMR1, BACE1, LAMA1, C14orf132, IPO9, MYH10, TTC28, ZNF618, ITGA11, COL12A1, MAP4, IRS1, ADAM12, KIF26B, SH3PXD2A, LOXL4, VAT1L, PCDHGA4, AHRR, VIM, PCDHGB1,
TENM4, ASAP1, SYT11, INSYN2B, CEMIP, PTPRS, PCDHGA3, SLC16A2, SEPTIN11, DKK3, TIMP2, OLFML2A, YLPM1, UBAP2L, MMP14, RAI14, PRELP, FRMD6, KRTAP1-5, EML1, PDGFC, MTCL1, VCL, COL6A3, DOCK1,
FKBP9, CSMD2, OR2AG2, EGFR, DDTP1, PXDN, RP11-381E24.1, FOXL2NB, PALLD, EHD3, ARHGAP23, KIRREL1, ACVR1, EVC, F2R, PDGFRB, SEC31A, RND3, GLI2, TCAF1P1, SULF1, MMP2, SIN3A, CREBBP, LOXL2,
PCDHGB3, CLDN11, PCDHGA11, TRAM2, LDB1, BICC1, RP11-438J1.1, DENND2A, PCDHGB2, RPLP1P13, GDF1, C1orf198, SRPX2, SMG6, ZNF532, RHOBTB1, SSH1, RIMBP3, CCDC136, THBS2, ETV5, ERC1, FADS2, CTD-2228K2.1, LOX,
SCN8A, SGIP1, PCDHGB7, GIT2, PCDHGA12, FHOD3, LTBP2, PRRX1, RAB3B, KDM5B, ANTXR1, CAMSAP1, TBC1D20, RAI1, XPO7, PCDHGC5, ADGRA2, PRH1-PRR4, FAP, FAM43A, EP400, ZNF496, WNK1, FBXL7, GPNMB,
RP11-195F19.29, UBFD1, PHF21A, PARVA, MTSS2, DRAM1, SYPL2, GLG1, PTGFRN, MYH9, MGAT5, NCOR2, ROBO1, FAM186B, VSTM4, KMT2A, SCD, NAV1, NETO1, RP11-989E6.13, GLI3, TANC1, SLC35E1P1, HTR2B, HOXD10,
EXT1, DNAJC19P8, PCDHGB5, AK5, LLGL1, AC008522.1, PPP2R3A, SHANK1, MARCHF4, EP300, ULBP3, AC068491.3, DNM1, ZNF469, RP11-730A19.9, DCHS1, GATAD2B, TTC3, EIF2AK4, RP11-310H4.6, MAP4K4, USP22, SPRED2, FILIP1L, VAX2,
KIF3C, TBX3, TRIO, FRY, TPM4, PPM1AP1, PTPN21, NDST1, DIP2C, RP3-389A20.5, SCRN1, SMARCD1, TEAD1, RP11-589M4.4, CDH11, PBX1, MTCL2, HEG1, YEATS2, CHD8, PDCD1LG2, EIF4G3, PCDH18, KRT34, FOXO3B,
NREP, TGFBI, HTR1B, TNS3, RP5-878I13.2, TP53BP1, RP11-100E13.3, MTND4P14, ABCC1, EPB41L1, PCDHGA9, MYOF, CHD3, FSCN1, KIAA1549, DUSP7, LRP1, AC000078.5, ZCCHC14, SELENON, MYO5A, GJA3, INHBA, CDH24, PIP4K2B,
MRC2, F2RL2, TBC1D5, MEGF8, ARHGEF40, PCDHGA7, TTYH3, BMERB1, CYP2F2P, PIK3R3, ADAMTS2, IRX2-DT, FGFR1, IGF2R, CHCHD2P11, CASC3, NID2, ANKRD52, NHSL2, PEAK1, HDLBP, OR13E1P, RP11-563H6.1, AFAP1, TUSC3,
CCND1, ARID1A, SETD5, FYCO1, COL1A2, TUBB, ATP8B2, NXNL1, EDA2R, PDGFD, ARHGEF10, KLHL29, QRICH1, GPR107, AXL, RUSC2, TANC2, LAMC1, SFRP1, SEC24D, IL20, FMN2, STC2, BNC2, IARS1,
OXTR, POLR1A, PRKCA, AC133644.3, TRRAP, RECK, SPOCK1, SHROOM2, SNX19, GPR176, DPY19L2P5, RPS20P20, ZMAT3, DSEL, CDC42BPA, RPRD2, CLMP, DYM, HUWE1, AC004231.7, ADGRA3, CEP170, NONO, ZMIZ1, BDKRB2
